GO term: regulation of bone mineralization
Species: Gallus gallus
Database: Gene Ontology annotations
Description: Any process that modulates the frequency, rate or extent of bone mineralization.
Identifier: GO:0030500
Parent terms: is a regulation of ossification; is a regulation of biomineral tissue development
Regulates: regulates bone mineralization
Child terms with annotated genes: positive regulation of bone mineralization (18); negative regulation of bone mineralization (8)
Aspect: biological process
Evidence codes: IBA biological aspect of ancestor; IEA electronic annotation

Genes annotated directly (3):
- ENPP1 (ectonucleotide pyrophosphatase/phosphodiesterase 1): involved in, IBA
- A0A8V1ADW6: involved in, IBA
- BMP2K (BMP2 inducible kinase): involved in, IBA

Genes annotated directly: involved in, IEA (8):
ANKH BGLAP DDR2 NBR1 S1PR1 SGMS2 TWIST1 TXLNG

Further genes annotated to more specific terms (26):
- BMPR1A (bone morphogenetic protein receptor type 1A)
- BMP2 (bone morphogenetic protein 2)
- BMP6 (bone morphogenetic protein 6)
- ATVR1 (serine/threonine-protein kinase receptor)
- PKDCCA (protein kinase domain containing, cytoplasmic A)
- BMP4 (bone morphogenetic protein 4)
- FZD9 (frizzled class receptor 9)
- GREM1 (gremlin 1, DAN family BMP antagonist)
- NELL1 (neural EGFL like 1)
- PTH (parathyroid hormone)
- TMEM119 (transmembrane protein 119)
- ANO6 (anoctamin 6)
- FGF23 (fibroblast growth factor 23)
- BMP7 (bone morphogenetic protein 7)
- PTK2B (protein tyrosine kinase 2 beta)
- RFLNA (refilin A)
- BCOR (BCL6 corepressor)
- BMPR1B (bone morphogenetic protein receptor type 1B)
- A0A8V0ZRY6
- KL (klotho)
- BMPR2 (bone morphogenetic protein receptor type 2)
- RFLNB (refilin B)
- OSR1 (odd-skipped related transciption factor 1)
- AHSG (alpha 2-HS-glycoprotein)
- CYR61 (cysteine rich angiogenic inducer 61)
- FBN2 (fibrillin 2)
